increased histone H3-K56 acetylation in transcribed regions during vegetative growth
Schizosaccharomyces pombe, PomBase single-locus phenotype annotations

A cellular process phenotype observed in the vegetative growth phase of the life cycle in which acetylation of lysine at position 56 of histone H3 in regions of the genome that are actively transcribed occurs to a greater extent than normal.

Identifier: FYPO:0002370
Synonyms: increased histone H3K56 acetylation in transcribed regions during vegetative growth
Parent terms: is a increased histone H3 acetylation during vegetative growth
Child terms with annotated genes: increased histone H3-K56 acetylation in transcribed regions during mitotic G2/M phase (2)

Genes whose perturbation gives this phenotype (1):
- spt6 (transcription elongation factor Spt6): spt6delta (deletion, Chromatin immunoprecipitation experiment) PMID:23851719

Further genes annotated to more specific terms (2):
- set2 (histone lysine H3-K36 methyltransferase Set2)
- alp13 (Clr6 histone deacetylase complex, chromodomain subunit Alp13/Eaf3)
